Organism: Homo sapiens
Source: DSigDB
Evidence: kinase inhibitor profiling, LINCS panel

Targets (118):
- AAK1 (AP2 associated kinase 1): 11.0% of control activity at 10uM
- ABL1 (ABL proto-oncogene 1, non-receptor tyrosine kinase): 10.0% of control activity at 10uM; 0.0% of control activity at 10uM; 7.9% of control activity at 10uM; 11.0% of control activity at 10uM
- ABL2 (ABL proto-oncogene 2, non-receptor tyrosine kinase): 9.4% of control activity at 10uM
- ALK (ALK receptor tyrosine kinase): 1.8% of control activity at 10uM
- AURKA (aurora kinase A): 2.7% of control activity at 10uM
- AURKB (aurora kinase B): 0.7% of control activity at 10uM
- AURKC (aurora kinase C): 0.7% of control activity at 10uM
- AXL (AXL receptor tyrosine kinase): 1.3% of control activity at 10uM
- BLK (BLK proto-oncogene, Src family tyrosine kinase): 0.6% of control activity at 10uM
- BMP2K (BMP2 inducible kinase): 0.6% of control activity at 10uM
- BMPR2 (bone morphogenetic protein receptor type 2): 3.4% of control activity at 10uM
- BMX (BMX non-receptor tyrosine kinase): 7.9% of control activity at 10uM
- BTK (Bruton tyrosine kinase): 0.7% of control activity at 10uM
- CDK7 (cyclin dependent kinase 7): 1.8% of control activity at 10uM
- CLK1 (CDC like kinase 1): 0.2% of control activity at 10uM
- CLK2 (CDC like kinase 2): 4.7% of control activity at 10uM
- CLK3 (CDC like kinase 3): 2.8% of control activity at 10uM
- CLK4 (CDC like kinase 4): 0.4% of control activity at 10uM
- CSNK1G2 (casein kinase 1 gamma 2): 3.1% of control activity at 10uM
- CSNK2A1 (casein kinase 2 alpha 1): 4.4% of control activity at 10uM
- DCLK3 (doublecortin like kinase 3): 2.8% of control activity at 10uM
- DMPK (DM1 protein kinase): 10.0% of control activity at 10uM
- DYRK1B (dual specificity tyrosine phosphorylation regulated kinase 1B): 8.8% of control activity at 10uM
- EPHA7 (EPH receptor A7): 1.7% of control activity at 10uM
- FER (FER tyrosine kinase): 1.1% of control activity at 10uM
- FES (FES proto-oncogene, tyrosine kinase): 12.0% of control activity at 10uM
- FGFR1 (fibroblast growth factor receptor 1): 11.0% of control activity at 10uM
- FGR (FGR proto-oncogene, Src family tyrosine kinase): 5.0% of control activity at 10uM
- FLT3 (fms related receptor tyrosine kinase 3): 2.6% of control activity at 10uM; 0.3% of control activity at 10uM; 0.4% of control activity at 10uM; 0.1% of control activity at 10uM
- FYN (FYN proto-oncogene, Src family tyrosine kinase): 8.1% of control activity at 10uM
- GAK (cyclin G associated kinase): 2.5% of control activity at 10uM
- HCK (HCK proto-oncogene, Src family tyrosine kinase): 11.0% of control activity at 10uM
- IGF1R (insulin like growth factor 1 receptor): 2.2% of control activity at 10uM
- INSR (insulin receptor): 0.4% of control activity at 10uM
- INSRR (insulin receptor related receptor): 3.2% of control activity at 10uM
- IRAK3 (interleukin 1 receptor associated kinase 3): 15.0% of control activity at 10uM
- ITK (IL2 inducible T cell kinase): 0.2% of control activity at 10uM
- JAK1 (Janus kinase 1): 0.1% of control activity at 10uM; 2.0% of control activity at 10uM
- JAK2 (Janus kinase 2): 1.6% of control activity at 10uM
- JAK3 (Janus kinase 3): 1.8% of control activity at 10uM
- KIT (KIT proto-oncogene, receptor tyrosine kinase): 4.5% of control activity at 10uM
- LCK (LCK proto-oncogene, Src family tyrosine kinase): 0.3% of control activity at 10uM
- LTK (leukocyte receptor tyrosine kinase): 0.0% of control activity at 10uM
- MAP2K1 (mitogen-activated protein kinase kinase 1): 3.0% of control activity at 10uM
- MAP2K2 (mitogen-activated protein kinase kinase 2): 5.2% of control activity at 10uM
- MAP2K3 (mitogen-activated protein kinase kinase 3): 10.0% of control activity at 10uM
- MAP3K11 (mitogen-activated protein kinase kinase kinase 11): 7.2% of control activity at 10uM
- MAP3K12 (mitogen-activated protein kinase kinase kinase 12): 0.4% of control activity at 10uM
- MAP3K3 (mitogen-activated protein kinase kinase kinase 3): 4.8% of control activity at 10uM
- MAP3K7 (mitogen-activated protein kinase kinase kinase 7): 0.4% of control activity at 10uM
- MAP3K9 (mitogen-activated protein kinase kinase kinase 9): 0.9% of control activity at 10uM
- MAP4K1 (mitogen-activated protein kinase kinase kinase kinase 1): 7.9% of control activity at 10uM
- MAP4K2 (mitogen-activated protein kinase kinase kinase kinase 2): 11.0% of control activity at 10uM
- MAP4K3 (mitogen-activated protein kinase kinase kinase kinase 3): 1.0% of control activity at 10uM
- MAP4K5 (mitogen-activated protein kinase kinase kinase kinase 5): 1.8% of control activity at 10uM
- MAPK15 (mitogen-activated protein kinase 15): 8.0% of control activity at 10uM
- MAPK8 (mitogen-activated protein kinase 8): 7.3% of control activity at 10uM
- MARK3 (microtubule affinity regulating kinase 3): 13.0% of control activity at 10uM
- MARK4 (microtubule affinity regulating kinase 4): 4.0% of control activity at 10uM
- MERTK (MER proto-oncogene, tyrosine kinase): 0.3% of control activity at 10uM
- MET (MET proto-oncogene, receptor tyrosine kinase): 1.0% of control activity at 10uM
- MUSK (muscle associated receptor tyrosine kinase): 1.0% of control activity at 10uM
- NTRK1 (neurotrophic receptor tyrosine kinase 1): 0.8% of control activity at 10uM
- NTRK2 (neurotrophic receptor tyrosine kinase 2): 0.0% of control activity at 10uM
- NTRK3 (neurotrophic receptor tyrosine kinase 3): 0.4% of control activity at 10uM
- NUAK1 (NUAK family kinase 1): 1.0% of control activity at 10uM
- NUAK2 (NUAK family kinase 2): 0.4% of control activity at 10uM
- PAK3 (p21 (RAC1) activated kinase 3): 1.0% of control activity at 10uM
- PDGFRB (platelet derived growth factor receptor beta): 8.4% of control activity at 10uM
- PIK3CA (phosphatidylinositol-4,5-bisphosphate 3-kinase catalytic subunit alpha): 4.7% of control activity at 10uM
- PIP4K2B (phosphatidylinositol-5-phosphate 4-kinase type 2 beta): 3.8% of control activity at 10uM
- PIP5K1A (phosphatidylinositol-4-phosphate 5-kinase type 1 alpha): 4.6% of control activity at 10uM
- PKN1 (protein kinase N1): 0.0% of control activity at 10uM
- PKN2 (protein kinase N2): 5.4% of control activity at 10uM
- PLK4 (polo like kinase 4): 4.5% of control activity at 10uM
- PRKAA1 (protein kinase AMP-activated catalytic subunit alpha 1): 4.6% of control activity at 10uM
- PRKAA2 (protein kinase AMP-activated catalytic subunit alpha 2): 8.9% of control activity at 10uM
- PRKACB (protein kinase cAMP-activated catalytic subunit beta): 13.0% of control activity at 10uM
- PRKCD (protein kinase C delta): 15.0% of control activity at 10uM
- PTK2 (protein tyrosine kinase 2): 0.0% of control activity at 10uM
- PTK2B (protein tyrosine kinase 2 beta): 0.1% of control activity at 10uM
- RET (ret proto-oncogene): 1.2% of control activity at 10uM; 0.2% of control activity at 10uM; 3.8% of control activity at 10uM; 1.4% of control activity at 10uM
- RIOK1 (RIO kinase 1): 2.0% of control activity at 10uM
- RIOK2 (RIO kinase 2): 13.0% of control activity at 10uM
- RIOK3 (RIO kinase 3): 2.9% of control activity at 10uM
- ROCK2 (Rho associated coiled-coil containing protein kinase 2): 1.0% of control activity at 10uM
- ROS1 (ROS proto-oncogene 1, receptor tyrosine kinase): 0.9% of control activity at 10uM
- RPS6KA1 (ribosomal protein S6 kinase A1): 0.8% of control activity at 10uM
- RPS6KA2 (ribosomal protein S6 kinase A2): 1.8% of control activity at 10uM
- RPS6KA4 (ribosomal protein S6 kinase A4): 2.2% of control activity at 10uM
- SBK3 (SH3 domain binding kinase family member 3): 7.4% of control activity at 10uM
- SIK1 (salt inducible kinase 1): 11.0% of control activity at 10uM
- SIK2 (salt inducible kinase 2): 9.8% of control activity at 10uM
- SLK (STE20 like kinase): 0.0% of control activity at 10uM
- SRC (SRC proto-oncogene, non-receptor tyrosine kinase): 0.3% of control activity at 10uM
- SRPK1 (SRSF protein kinase 1): 2.0% of control activity at 10uM
- SRPK3 (SRSF protein kinase 3): 12.0% of control activity at 10uM
- STK10 (serine/threonine kinase 10): 0.0% of control activity at 10uM
- STK16 (serine/threonine kinase 16): 2.8% of control activity at 10uM
- STK3 (serine/threonine kinase 3): 0.2% of control activity at 10uM
- STK33 (serine/threonine kinase 33): 1.4% of control activity at 10uM
- STK35 (serine/threonine kinase 35): 12.0% of control activity at 10uM
- STK38L (serine/threonine kinase 38 like): 15.0% of control activity at 10uM
- STK4 (serine/threonine kinase 4): 4.2% of control activity at 10uM
- SYK (spleen associated tyrosine kinase): 2.6% of control activity at 10uM
- TAOK1 (TAO kinase 1): 0.7% of control activity at 10uM
- TAOK3 (TAO kinase 3): 2.0% of control activity at 10uM
- TEC (tec protein tyrosine kinase): 2.6% of control activity at 10uM
- TEK (TEK receptor tyrosine kinase): 1.8% of control activity at 10uM
- TIE1 (tyrosine kinase with immunoglobulin like and EGF like domains 1): 0.2% of control activity at 10uM
- TNK1 (tyrosine kinase non receptor 1): 4.0% of control activity at 10uM
- TNK2 (tyrosine kinase non receptor 2): 1.0% of control activity at 10uM
- TTK (TTK protein kinase): 4.6% of control activity at 10uM
- TYK2 (tyrosine kinase 2): 1.0% of control activity at 10uM; 0.3% of control activity at 10uM
- ULK1 (unc-51 like autophagy activating kinase 1): 7.2% of control activity at 10uM
- ULK2 (unc-51 like autophagy activating kinase 2): 9.1% of control activity at 10uM
- ULK3 (unc-51 like kinase 3): 3.7% of control activity at 10uM
- YES1 (YES proto-oncogene 1, Src family tyrosine kinase): 1.6% of control activity at 10uM

Compound: HG-5-113-01
